Gene set: PMC2537559__F4
Species: Homo sapiens
Database: Harmonizome dataset PFOCR Pathway Figure Associations 2024
Description: Alterations in extraceullular matrix and secreted proteins associated with metastatic cancer (Pathway Figure Optical Character Recognition, )
Study: PMC2537559
Link: https://pfocr.wikipathways.org/figures/PMC2537559__F4.html
Set type: pathway
Association: protein-pathway associations extracted from figures in published literature
Measurement: association by literature curation

Genes (15):
- CD44 (CD44 molecule (IN blood group))
- EGF (epidermal growth factor)
- EGFR (epidermal growth factor receptor)
- IGF1 (insulin like growth factor 1)
- IGF2 (insulin like growth factor 2)
- MMP1 (matrix metallopeptidase 1)
- MMP10 (matrix metallopeptidase 10)
- MMP16 (matrix metallopeptidase 16)
- PLAT (plasminogen activator, tissue type)
- PLAU (plasminogen activator, urokinase)
- PLAUR (plasminogen activator, urokinase receptor)
- PLG (plasminogen)
- SERPINE2 (serpin family E member 2)
- TIMP2 (TIMP metallopeptidase inhibitor 2)
- TIMP3 (TIMP metallopeptidase inhibitor 3)
